Organism: Bos taurus
Source: Gene Ontology annotations
Aspect: biological process
Evidence codes: IEA electronic annotation

Genes annotated directly (1):
- SLC25A53 (solute carrier family 25 member 53): involved in, IEA

GO term: NAD transmembrane transport
The process in which a nicotinamide adenine dinucleotide is transported across a membrane; transport may be of either the oxidized form, NAD, or the reduced form, NADH.
Identifier: GO:0035352
Synonyms: NAD membrane transport
Parent terms: is a NAD transport; is a purine-containing compound transmembrane transport; is a nucleotide transmembrane transport
